GO term: RNA polymerase II-specific DNA-binding transcription factor binding
Species: Candida tropicalis MYA-3404
Database: Gene Ontology annotations
Description: Binding to a sequence-specific DNA binding RNA polymerase II transcription factor, any of the factors that interact selectively and non-covalently with a specific DNA sequence in order to modulate transcription.
Identifier: GO:0061629
Synonyms: RNA polymerase II sequence-specific DNA binding transcription factor binding; RNA polymerase II sequence-specific DNA-binding transcription factor binding
Parent terms: is a DNA-binding transcription factor binding
Aspect: molecular function
Evidence codes: IEA electronic annotation

Genes annotated directly (1):
- SFL1 (Sfl1p): enables, IEA
